Organism: Rattus norvegicus
Source: Gene Ontology annotations
Aspect: cellular component
Evidence codes: IBA biological aspect of ancestor; IEA electronic annotation; ISO sequence orthology; ISS sequence or structural similarity

Genes annotated directly (4):
- Lgals3 (galectin 3): is active in, IBA | located in, ISO
- Cacfd1 (calcium channel flower domain containing 1): is active in, IEA; ISO
- Stoml2 (stomatin like 2): located in, ISS; IEA; ISO
- Lat (linker for activation of T cells): is active in, IBA | located in, IEA; ISO

Genes annotated directly: located in, IEA; ISO (12):
- Bcl10 (BCL10, immune signaling adaptor)
- Calhm6 (calcium homeostasis modulator family member 6)
- Card11 (caspase recruitment domain family, member 11)
- Cd6 (Cd6 molecule)
- Coro1a (coronin 1A)
- Crtam (cytotoxic and regulatory T cell molecule)
- Fyb2 (FYN binding protein 2)
- Itgal (integrin subunit alpha L)
- Ptprj (protein tyrosine phosphatase, receptor type, J)
- Rhoh (ras homolog family member H)
- Scimp (SLP adaptor and CSK interacting membrane protein)
- Zap70 (zeta chain of T cell receptor associated protein kinase 70)

Genes annotated directly: located in, ISO (26):
Prkar1a, Cd53, Pdcd6ip, Ezr, Cd37, Skap1, Carmil2, Nedd9, Cracr2a, Myh9, Icam1, Vav3, Dlg1, Cd3e, Il4i1, Lck, Arhgdia, Stx7, Cd28, Socs6, Scrib, Dusp3, RT1-Da, RT1-Db1, Prkcq,
Havcr2

Genes annotated directly: is active in, ISO (5):
- Prf1 (perforin 1)
- Snap23 (synaptosome associated protein 23)
- Stx11 (syntaxin 11)
- Stxbp2 (syntaxin binding protein 2)
- Vamp8 (vesicle-associated membrane protein 8)

Genes annotated directly: located in, ISS; ISO (5):
Nptn, Cd81, Atp2b1, Snx27, Alcam

GO term: immunological synapse
An area of close contact between a lymphocyte (T-, B-, or natural killer cell) and a target cell formed through the clustering of particular signaling and adhesion molecules and their associated membrane rafts on both the lymphocyte and the target cell and facilitating activation of the lymphocyte, transfer of membrane from the target cell to the lymphocyte, and in some situations killing of the target cell through release of secretory granules and/or death-pathway ligand-receptor interaction.
Identifier: GO:0001772
Synonyms: supramolecular activation cluster
Parent terms: is a cellular anatomical structure; part of plasma membrane
